MYL5
Homo sapiens, miEAA, NPInter mature

microRNAs (4):
- hsa-miR-135b-5p
- hsa-miR-103a-2-5p
- hsa-miR-1197
- hsa-miR-338-3p
